Organism: Mus musculus
Source: miEAA, miRTarBase mature

microRNAs (1):
- mmu-miR-324-3p

microRNA set: Spred2
